# platelet-derived growth factor receptor-alpha signaling pathway

Organism: Sus scrofa
Source: Gene Ontology annotations
Aspect: biological process
Evidence codes: IEA electronic annotation

The series of molecular signals initiated a ligand binding to an alpha-type platelet-derived growth factor receptor (PDGFalpha) on the surface of a target cell, and ending with the regulation of a downstream cellular process, e.g. transcription.

Genes annotated directly (1):
- PDGFRA (platelet derived growth factor receptor alpha): involved in, IEA

Identifier: GO:0035790
Synonyms: alphaPDGF receptor signaling pathway; PDGF receptor-alpha signaling pathway; platelet-derived growth factor receptor-alpha signalling pathway
Parent terms: is a platelet-derived growth factor receptor signaling pathway
